Organism: Homo sapiens
Source: MSigDB 2026.2.Hs, GO biological process

Members (6):
CCL2, CCL3, CCR2, GPR183, HEXB, MMP14

Gene set: GOBP_ASTROCYTE_CELL_MIGRATION
astrocyte cell migration
Exact source: GO:0043615
